Organism: Homo sapiens
Source: Harmonizome dataset GeneSigDB Published Gene Signatures
Set type: PubMedID
Association: gene-PubMedID associations by PubMedID of publication reporting gene signature
Measurement: association by data aggregation

Genes (85):
- ADM (adrenomedullin)
- AP1G1 (adaptor related protein complex 1 subunit gamma 1)
- ASS1 (argininosuccinate synthase 1)
- C1S (complement C1s)
- C3 (complement C3)
- CA12 (carbonic anhydrase 12)
- CCL2 (C-C motif chemokine ligand 2)
- CCL20 (C-C motif chemokine ligand 20)
- CD44 (CD44 molecule (IN blood group))
- CEBPD (CCAAT enhancer binding protein delta)
- CFI (complement factor I)
- CHI3L1 (chitinase 3 like 1)
- CNTNAP2 (contactin associated protein 2)
- COL11A1 (collagen type XI alpha 1 chain)
- COL3A1 (collagen type III alpha 1 chain)
- COL6A1 (collagen type VI alpha 1 chain)
- COL6A2 (collagen type VI alpha 2 chain)
- COL6A3 (collagen type VI alpha 3 chain)
- CPA4 (carboxypeptidase A4)
- CSF2 (colony stimulating factor 2)
- CXCL1 (C-X-C motif chemokine ligand 1)
- CXCL2 (C-X-C motif chemokine ligand 2)
- CXCL6 (C-X-C motif chemokine ligand 6)
- CXCL8 (C-X-C motif chemokine ligand 8)
- CYP1B1 (cytochrome P450 family 1 subfamily B member 1)
- DKK1 (dickkopf Wnt signaling pathway inhibitor 1)
- DKK3 (dickkopf Wnt signaling pathway inhibitor 3)
- DUSP6 (dual specificity phosphatase 6)
- EHD3 (EH domain containing 3)
- EMP1 (epithelial membrane protein 1)
- EREG (epiregulin)
- FBN1 (fibrillin 1)
- GAP43 (growth associated protein 43)
- GLIPR1 (GLI pathogenesis related 1)
- GPX3 (glutathione peroxidase 3)
- HEBP2 (heme binding protein 2)
- HMGCR (3-hydroxy-3-methylglutaryl-CoA reductase)
- ID1 (inhibitor of DNA binding 1)
- IFI27 (interferon alpha inducible protein 27)
- IGFBP3 (insulin like growth factor binding protein 3)
- IGFBP5 (insulin like growth factor binding protein 5)
- IGFBP6 (insulin like growth factor binding protein 6)
- IL1B (interleukin 1 beta)
- L1CAM (L1 cell adhesion molecule)
- LAMA5 (laminin subunit alpha 5)
- LIF (LIF interleukin 6 family cytokine)
- LOX (lysyl oxidase)
- LOXL2 (lysyl oxidase like 2)
- LRRC17 (leucine rich repeat containing 17)
- MVP (major vault protein)
- MYOF (myoferlin)
- NAMPT (nicotinamide phosphoribosyltransferase)
- NEFL (neurofilament light chain)
- NEFM (neurofilament medium chain)
- NRP1 (neuropilin 1)
- NT5E (5'-nucleotidase ecto)
- NUP58 (nucleoporin 58)
- PDLIM4 (PDZ and LIM domain 4)
- PDP1 (pyruvate dehydrogenase phosphatase catalytic subunit 1)
- PGF (placental growth factor)
- PHLDA1 (pleckstrin homology like domain family A member 1)
- PLAU (plasminogen activator, urokinase)
- PLAUR (plasminogen activator, urokinase receptor)
- PMP22 (peripheral myelin protein 22)
- PPP1R1A (protein phosphatase 1 regulatory inhibitor subunit 1A)
- PTGER3 (prostaglandin E receptor 3)
- PTGS2 (prostaglandin-endoperoxide synthase 2)
- PTX3 (pentraxin 3)
- RAI14 (retinoic acid induced 14)
- RCAN1 (regulator of calcineurin 1)
- S100A10 (S100 calcium binding protein A10)
- S100A2 (S100 calcium binding protein A2)
- SOCS1 (suppressor of cytokine signaling 1)
- SYNPO (synaptopodin)
- TAGLN (transgelin)
- TDO2 (tryptophan 2,3-dioxygenase)
- TFPI2 (tissue factor pathway inhibitor 2)
- TGFBI (transforming growth factor beta induced)
- TM4SF1 (transmembrane 4 L six family member 1)
- TPM1 (tropomyosin 1)
- TRAM2 (translocation associated membrane protein 2)
- TXNIP (thioredoxin interacting protein)
- UGCG (UDP-glucose ceramide glucosyltransferase)
- VEGFC (vascular endothelial growth factor C)
- ZNF423 (zinc finger protein 423)

Set: 15282325-Table1
Study: PMID:15282325
Link: http://genesigdb.org/genesigdb/signaturedetail.jsp?signatureId=15282325-Table1
